ZNF544 (zinc finger protein 544)
Homo sapiens, ChEA3 tissue library, circulatory

Content: genes co-expressed with the factor in samples of this tissue

Co-expressed genes (300):
WDR33 NUP155 CNOT10 MRPS30 NDUFS1 NDUFA9 NUDT13 ZNF586 CEP192 RAB3IP PPP6R3 ZNF235 SMG1P5 STRBP GPSM2 PRPF3 RBM28 SLC22A25 THOC5 THADA ZNF808 SETMAR RBM15 BEST3 ZC3H14
COA1 NDUFAF5 USP37 USP28 PTCD3 FAM185A RNF169 ZNF124 CWF19L1 REV1 RP11-701H24.9 PARGP1 CASP14 OTULIN MAPK6P3 CCDC138 POFUT3 RANBP17 PRR4 MRPS5 GAPVD1 ZNF850 ZNF525 ZNF33B ZNF559
FAM135A TRMT2B CECR7 ZNF551 CTPS2 MACF1 LRRTM4 SINHCAF VPS8 SDHA SANBR MTBP PABPC1P11 SMG1P2 WDFY3 CLASP2 AGO1 MTND1P32 AMN1 ZNF765 PTPN4 DNAH11 RTTN ZBTB35 ZNF549
MSH6 TSEN2 ICE1 AFG2A SUGT1 INO80C SNX18P3 BARD1 MYO19 TPM3P9 CDKAL1 SUCLG2P4 ALMS1 ZSCAN25 CTD-2339M3.1 ACAT1 SRP72P2 MCM9 PEX1 GPR52 ZNF93 ADAM22 TAS2R46 USP24 HERC1
PAXIP1 ZNF845 FRYL ZNF638 TAS2R19 CRLF3 ARIH2 RMND5A GALK2 TDP1 RDH16 ANKRD36C KNTC1 RIF1 FAM181B GPBP1L1 PPP1R9A MDN1 EXOSC2 MED9 MRE11 NANOGP5 AC008072.1 ATG10 UGT8
ACOT11 ZNF407 ZNF695 TBC1D31 MCM8 DYRK1A ASCC1 TADA1 AC002543.2 RPL7L1P12 CMSS1 ZNF562 RP11-311B14.1 ANAPC1 ZNF347 CALB1 ERVFRD-1 RP11-277I20.2 TOGARAM1 PCM1 SLC6A20 ZNF573 ZNF484 FAM47E TAF8
MRRF PPP5D1P RP4-728D4.3 RDH13 GJB7 HEATR5B MTF2 LLGL2 NUP107 XRCC2 UIMC1 LIN9 GINS3 B3GALNT2 BMS1P2 SYDE2 GNAI3 CEP295 ZRANB3 PCCA DST RP11-214J9.1 SHPRH ZNF670-ZNF695 ZNF782
SETP10 SMG1P3 WWOX OSBPL10 TAS2R43 FAM111B AGTPBP1 ZNHIT3 CTD-2540L5.9 TRDMT1 LDHC POLE2 KRT18P57 LINC00680 GUSBP1 HSPA8P19 RP11-117N2.2 ZNF460 MPHOSPH9 KRT18P15 PLLP TPK1 RICTOR DYNAP EXOG
CCDC125 CPLANE1 FANCM SFMBT1 RP11-631M21.7 AP004290.1 PRR14L GGNBP1 ZNF200 CEP97 ANKEF1 ANKRD36B ZNF587B RP5-1073F15.1 TAS2R12P ZNF283 RP11-160A9.3 CYP51A1P3 ULK4 KDM5A RP11-123N4.4 CLMN RBPMSLP ZNF776 MCPH1
KCNB1 SCG3 CERS6 AFG3L2 RAD51D KIAA0040 NPHP1 TAS2R13 RP11-1174L13.2 CTD-2381F24.1 SMAD2 SLF2 EFCAB13 LRIG2 RP11-646I6.3 RPL7AP65 SMG1P1 RANBP2 CPN2 ZNF429 KRT18P31 ARID2 CHD7 IGFL4 DPY19L2P2
INSYN2A ZFP30 BAZ2B THOC1 ERVW-1 NDUFB4P6 ATP1A3 CAPS2 FBXW4P1 PDZD9 AHNAK HINFP VPS13D BIRC6 H2BC12L UBE3D TRAF6 USH2A TTC21B KALRN ZNF737 VPS13C ZNF28 ANKRD36 SLC2A3P4
ZNF426 PATE4 NUP88 POC1B RAF1 ANAPC5 PDE6C RP11-252A24.2 ZNF195 PPIHP1 STK33 CNBP SF3B3 MRPS6P2 ZNF813 CFLAR FYB2 PRELID1P3 RASEF AGGF1P8 UNC80 ANKLE1 CTD-2554C21.2 ZNF141 CELF1
